Organism: Homo sapiens
Source: Harmonizome dataset CCLE Cell Line Gene CNV Profiles
Set type: cell line
Association: gene-cell line associations by copy number variation of gene across cell lines
Measurement: copy number variation by microarray

High copy number (510):
ALKAL1, MOS, SNORD54, RPS20, LINC01289, BHLHE22, LOC401463, MIR124-2, MIR124-2HG, CYP7B1, LINC00967, CRH, LINC00251, MTFR1, ARMC1, PDE7A, PCMTD1, PREX2, LOC286189, MIR548H4, RRS1, RRS1-DT, ADHFE1, RAB2A, CA8,
LINC00293, VXN, LOC100287846, TCEA1, ATP6V1H, RGS20, CEBPD, CLXN, NPBWR1, OPRK1, CHCHD7, SBF1P1, TMEM68, TGS1, LYN, MCM4, UBE2V2, PTTG3P, SNORD87, SNHG6, MCMDC2, TCF24, COPS5, PPP1R42, LINC01299,
TRIM55, DNAJC5B, PPDPFL, C8orf34, C8orf44, VCPIP1, SGK3, C8orf44-SGK3, MYBL1, CYP7A1, UBXN2B, SDCBP, TOX, NSMAF, LOC100507651, LOC286177, LINC00588, NKAIN3, GGH, TTPA, LINC02880, CSPP1, LOC100505718, MRPL15, LYPLA1,
SOX17, LINC00968, PENK, BPNT2, CHD7, LOC100130298, RB1CC1, PLAG1, SDR16C5, HEXB, PRKDC, PYCR3, TIGD5, GSDMD, MAFA, ZC3H3, RHPN1-AS1, RHPN1, MROH6, NAPRT, EEF1D, RP1, XKR4, SNAI2, FAM110B,
YTHDF3, ARFGEF1, ZNF623, NRBP2, PUF60, MIR937, SCRIB, SACK1H, MIR4664, IQANK1, CCDC166, LINC02878, MAPK15, MIR4470, GFUS, ASPH, ST18, SLCO5A1, EPPK1, ZNF696, GLI4, ZFP41, TOP1MT, MIR661, ZNF34,
ZNF251, PPP1R16A, SLC33A2, ARHGAP39, RECQL4, LRRC24, LRRC14, C8orf82, GPT, ZNF707, HSF1, SCX, BOP1, DGAT1, CATSPERQ, SCRT1, SLC52A2, FBXL6, SLC39A4, VPS28, CPSF1, MIR939, MIR1234, ADCK5, FAM149A,
MSC, GPIHBP1, CPNE3, LY6E, LY6S-AS1, EXOSC4, SHARPIN, WDR97, MAF1, CYC1, PARP10, SPATC1, GPAA1, GRINA, OPLAH, PLEC, TONSL, SULF1, FOXH1, KIFC2, PRDM14, TRPA1, SPIDR, ZNF517, RPL8,
LOC392232, COMMD5, ZNF7, ZNF250, C8orf33, LOC100500773, ZNF16, GDF6, FAM135B, LOC100288748, E2F5, RBIS, PLEKHF2, CLVS1, PSKH2, RRP7A, CA13, JRK, THEM6, SLURP1, LYPD2, ARC, PI15, CRISPLD1, LOC100132891,
CYP11B1, GML, ADGRB1, LY6K, PSCA, LOC100288181, CYP11B2, LY6E-DT, CA3, CA2, PTP4A3, MROH5, ZFTRAF1, TERF1, PAX5, SBSPON, WWP1, RMDN1, ZC2HC1A, IL7, PKIA, TSPYL5, SNTG1, UBE2W, MROH1,
ELOC, LY96, TMEM70, STAU2-AS1, RPL7, HGH1, RDH10, GPR20, LINC01300, PEX2, HNF4G, ZFHX4-AS1, CNGB3, ZFHX4, CHRAC1, TMED10P1, ZNF252P-AS1, ZNF252P, HEY1, DENND3, MTDH, LINC01298, INTS8, NDUFAF6, TP53INP1,
CCNE2, LINC00051, MIR4472-1, MIR3150A, MIR3150B, TSNARE1, THAP1, MIR4469, RNF170, AGO2, CA1, ESRP1, JPH1, GDAP1, FLJ39080, MIR5681A, MIR5681B, MIR2052, LOC100130301, CHRNA6, ATP6V0D2, LY6H, STAU2, CPQ, MIR875,
MIR599, CTHRC1, SLC7A13, SLC25A32, FZD6, COX6C, RGS22, LACTB2, LOC286190, TRAM1, XKR9, NCOA2, KCNK9, TRAPPC9, MTERF3, RNF19A, SLC45A4, RPL30, SNORA72, RIDA, STMN2, ERICH5, SNX16, CHMP4C, SLC10A5,
IMPA1, ZFAND1, LAPTM4B, DCAF4L2, PTDSS1, SMIM19, CFAP418, DCAF13, HOOK3, GEM, CDH17, MMP16, LINC02906, CIBAR1, RBM12B-AS1, RBM12B, TMEM67, PABPC1, MIR548AO, MIR378D2, PDP1, SLEAR, CIBAR1-DT, POLR2K, FBXO43,
TRIQK, ANKRD46, MIR4471, KCNS2, RIPK2, MIR3151, BAALC-AS1, BAALC-AS2, CNBD1, POP1, FABP5, MRPS28, PMP2, FABP9, FABP4, FABP12, ATP6V1C1, CHRNB3, MATN2, VDAC3, DPY19L4, MIR5708, DKK4, POLB, FSBP,
COL22A1, RAD54B, POTEA, YWHAZ, SLC20A2, SPAG1, FLJ46284, SNX31, PLAT, PAG1, OSGIN2, BAALC, ZFAT-AS1, OSR2, TPD52, POMK, HGSNAT, FNTA, MIR548A3, AZIN1, MIR548D1, MIR548AA1, STK3, KCNU1, NACA4P,
ZNF706, REXO1L1P, ZBTB10, KDM3B, PXDNL, RUNX1T1, MIR5680, SDC2, LOC643201, AP3M2, CALB1, LINC00534, DECR1, DCSTAMP, KLF10, LRP12, RRM2B, NIPAL2, TMEM64, MIR30B, MIR30D, OTUD6B, MIR4661, SLC26A7, LOC286094,
NBN, VPS13B, IKBKB, RSPO2, DPYS, UBR5, BAG4, ZFAT, ZNF704, LSM1, NECAB1, PARD3B, PIP4P2, C8orf88, ENY2, NUDCD1, ODF1, ASAP1-IT1, RIMS2, ASH2L, STAR, EIF3E, TRHR, ZNF703, ZNF718,
ASAP1-IT2, MIR5194, KHDRBS3, EIF4EBP1, KAT6A, ASAP1, PLPP5, DDHD2, EMC2, RALYL, GOT1L1, MIR2053, ANK1, CPA6, EFR3A, LETM2, NSD3, KCNB2, SYBU, OC90, HHLA1, KCNV1, ADRB3, BRF2, ADGRA2,
LOC728024, RAB11FIP1, NCALD, HPYR1, GRHL2, ABRA, TMEM74, ADCY8, CYRIB, UQCRB, ANGPT1, FBXW4P1, EBAG9, CCN4, NDRG1, KCNQ3, PKHD1L1, ERLIN2, PLPBP, ZFPM2, ST3GAL1, PTK2, DNAAF11, TMEM71, SLA,
PHF20L1, BCR, RAB36, LYNX1, LY6D, FGFR1, GSDMC, OXR1, TG, PRR5, VIRMA, LRRC69, LRRCC1, BMS1P20, ENPP2, RSPH14, GNAZ, UTP23, AARD, RMND5A, RNF103-CHMP3, MAL2, RAD21, MIR3610, RAD21-AS1,
EIF3H, CCN3, DSCC1, SLC30A8, TAF2, TNFRSF11B, TRPS1, LINC00536, MED30, SACK1A-AS1

Low copy number (470):
CORO2A, IKZF1, SLC10A6, BTNL9, OR1L8, OR1N2, OR1J2, OR1J1, OR1J4, OR1N1, OR1L4, OR1L3, MIR600, MIR600HG, STRBP, OR1L1, GPR21, ZBTB6, ZBTB26, DOCK5, NUP205, APMAP, PTGS1, LHX6, MRRF,
RBM18, NDUFA8, MORN5, SNORD90, OR5C1, OR1K1, OR1Q1, OR1B1, OR1L6, MEGF9, CDK5RAP2, PDCL, RC3H2, LINC00624, LOC100288842, PSMD5, KIF12, AMBP, LRRC37A5P, GNG10, MIR4668, UGCG, SUSD1, SHOC1, KLF4,
LINC00474, ELF2, GGTA1P, MIR4478, RABGAP1, OR13D1, LOC286367, OR13C9, OR13C4, OR13F1, OR2K2, ATP6V1G1, TMEM268, FBXW2, CUTALP, PHF19, MIR455, SLC46A2, ALAD, POLE3, HDHD3, BSPRY, C9orf43, SNORA70C, TRIM32,
RAD23B, LHX2, CRB2, MIR601, GAPVD1, BRINP1, TCERG1L, TLR4, SLC25A25-AS1, PTGES2-DT, PTGES2, ODF2, BBLN, COQ4, CERCAM, SLC27A4, TRUB2, MIR219A2, MIR219B, SWI5, GOLGA2, URM1, OR13C8, OR13C3, NIPSNAP3B,
NIPSNAP3A, PPP3R2, RNF20, FRRS1L, MIR32, TMEM245, ACTL7A, ACTL7B, ABITRAM, TAL2, SLC31A2, FKBP15, PRPF4, RNF183, CDC26, TXN, BTLA, TXNDC8, C5, TMEM38B, TRAF1, CD200, RGS3, WDR31, GOLGA1,
RPL35, ARPC5L, RABEPK, HSPA5, WDR38, NR5A1, ADGRD2, SMC2, LOC100129034, NRON, MIR147A, FKTN, SLC25A25, GLE1, NAIF1, ZBTB43, CIZ1, MIR3154, MIR199B, DPM2, PIP5KL1, EEIG1, ST6GALNAC4, ST6GALNAC6, ZER1,
C9orf78, GSN, ZBTB34, CDK9, MIR2861, MIR3960, FPGS, PTRH1, MIR3911, CFAP157, STXBP1, TTC16, SH2D3C, TOR2A, PGAP4, FAM225A, ELP1, CNTRL, SLC44A1, ZFP37, SLC31A1, FSD1L, TNFSF15, LOC100505478, TNFSF8,
MIR181A2, MIR181B2, MIR181A2HG, INIP, OLFML2A, ANGPTL2, PTCH1, CAVIN4, TMEFF1, MSANTD3-TMEFF1, TTLL11, NEK6, RYR3, MAPKAP1, DNM1, AK1, MIR4672, ZDHHC12, LOC100506100, SH3GLB2, PKN3, DOLK, TBC1D13, PHYHD1, LRRC8A,
SPOUT1, ENDOG, NTMT1, ASB6, PTGES, RAB14, TOR1A, TOR1B, STOM, PBX3, CTNNAL1, ZNF79, RPL12, SNORA65, NR3C2, ENG, PTPN3, ALDOB, ZNF189, MRPL50, BAAT, GRIN3A, MUSK, ECPAS, DYNC2I2,
SPTAN1, ZNF618, SNX30, SCAI, ZNF483, PTGR1, CCDC180, SLC35D2, PSMB7, MSANTD3, STX17-AS1, EXOSC2, NCBP1, XPA, ANP32B, HEMGN, TRMO, FOXE1, LCN2, LINC02913, LINC00963, SET, IER5L, C9orf50, KYAT1,
NUP188, NIBAN2, SLC2A8, WHRN, GLI3, LRSAM1, TNC, CRAT, GPR107, NCS1, GARNL3, NANS, TRIM14, AKNA, NR6A1, FAM225B, HSDL2, DNAJC25-GNG10, DNAJC25, PPP6C, ZNF782, LOC100132781, ZNF510, LOC441455, PRXL2C,
HABP4, ZNF367, LOC100272217, TEX10, CTSV, GAS2L1P2, LOC158434, SUGT1P4-STRA6LP-CCDC180, LOC100499484, HSD17B3, PRDM12, TMOD1, TDRD7, ZNF37A, MIGA2, DOLPP1, PRRX2, PTPA, RALGPS1, MVB12B, ORM1, ASS1, CDC14B, STX17, LINC00092,
SEC61B, ALG2, NR4A3, GALNT12, ANKS6, TSTD2, DAB2IP, LPAR1, INSYN2B, TBC1D2, ZNF883, SLC71A3P, FUBP3, ERP44, LOC158435, TGFBR1, AMPH, LMX1B, CYLC2, PLPPR1, OR13C5, OR13C2, MIR27B, MIR3074, MIR23B,
MIR24-1, MIR2278, PTBP3, COL27A1, USP20, KIAA1958, ABL1, CLSTN2, INVS, ABCA1, FANCC, DELEC1, FNBP1, ERCC6L2-AS1, ASTN2-AS1, C9orf152, ERCC6L2, FBP2, FBP1, SPATA31D4, SPATA31D5P, PAPPA, IDNK, UBQLN1, PTPDC1,
MIR4291, BARX1, NUTM2F, LINC02603, SLC71A2, MIRLET7D, MIRLET7F1, MIRLET7A1, TLE1, SVEP1, SPATA31D3, SPATA31D1, NRG1, LOC441454, ZNF169, LOC100132077, ZNG1B, DENND1A, KDM6A, DOCK2, ANKRD19P, BICD2, FAM120AOS, NINJ1, FGD3,
NOL8, LINC00475, SNORA84, MIR3651, EPB41L4B, LOC100128361, OGN, ZNF462, PALM2AKAP2, AOPEP, RASEF, LOC286359, ASPN, FAM120A2P, SUSD3, OMD, LOC100128076, IPPK, GABBR2, LOC100507346, TLE4, ZNF484, PHF2, FAM120A, WNK2,
MIR4670, SPTLC1, NFIL3, RPSAP9, RFK, MIR548AU, TUT7, CEP78, LOC100129316, VPS13A-AS1, GADD45G, PSAT1, FOXB2, PCA3, MEF2C, FAM30A, ROR2, ECM2, MIR3910-1, MIR3910-2, S1PR3, MIR4289, LOC286238, LOC100506834, GAS1,
AUH, MIR4290, LINC01501, CKS2, MIR3153, CARNMT1, C9orf40, SPATA31C2, LINC02872, LOC494127, TRPM6, CDK20, LOC286370, NBPF11, BCAS1, ZFAND5, ALDH1A1, FLJ20518, SECISBP2, VPS13A, CTSLP8, CBR3-AS1, SPATA31E1, LOC392364, NXNL2,
RORB, CENPP, DIRAS2, MIR204, GDA, UNQ6494, NMRK1, CTSL3P, CTSL, CFAP95-DT, PTAR1, LOC440173, MAMDC2-AS1, C9orf57, SEMA4D, GNAQ, SMC5-DT, SHC3, SPIN1, CEMIP2

Set: BV173
